Gene set: H4K91ac_IMR90 (part 2 of 2)
Species: Homo sapiens
Database: Harmonizome dataset Roadmap Epigenomics Histone Modification Site Profiles
Set type: histone modification site profile
Association: gene-histone modification site profile associations by modification of histone near gene in cell or tissue
Measurement: histone DNA-binding by ChIP-seq

Genes, continued:
HDDC2, ERLEC1, RTCA, MIR2110, CACNB3, CAND2, MIS18BP1, SYT11, MIR15B, CENPO, ORC4, BICD1, RBM12B-AS1, RPS16, RFX3, MIR611, LINC02817, LARP4, IFT70B, ITGB7, PPP1R9B, EIF5A2, SLC22A4, KARS1, RHBDD2,
ZNF747, SUMO2, MED19, SNRPC, MRPS7, PNPLA4, CUL5, CIPC, NUFIP2, USP12, RPL10, MKLN1, NDUFA7, TRIT1, ZBTB47, CISD2, COMMD1, NOD1, MAPK12, RUSF1, RASAL2, TIMM29, PRKAA2, FANCL, C1orf52,
LOC143666, SRBD1, VOPP1, VIRMA, MIR3613, DNAJB7, CENPK, VILL, C2CD2L, COMMD4, NHLRC3, CD274, DPY19L3, HSPA4, KIAA1191, GPR87, TMEM230, METTL5, SLC25A32, MTIF3, H2BC21, HMGCL, MAB21L2, PANK1, AMACR,
DICER1, HNRNPR, TMX2, EXOC3, LOC642852, PRMT2, LDOC1, NENF, ZNF136, SMPD1, BAG5, FZD7, RNF146, SPAG16, FANCI, NME1-NME2, NSMCE1, RNF34, SF3B3, RPP38-DT, ZNF8, AARS1, PIGB, POLA2, LYRM2,
TIGD2, USE1, ARSL, TRPT1, CLDN12, IARS1, SETX, SIGMAR1, SCRN3, LRRC47, CD63, ARL6IP6, CPSF3, DDX5, CCDC43, TMOD3, MRPS12, H2AC6, NNT, ISG20, ATM, UCK2, NBPF3, CNOT2, ZNF778,
CANX, CEP44, ZNF215, LOC100505795, EZH2, STAT6, FASTKD2, DAW1, SLC39A9, ANKRD17, HTRA3, SRSF7, BBS2, KRTCAP2, CARF, PGM2L1, PEX14, ZNF615, PRKRIP1, RBL2, DBNL, DYNLRB1, MCM5, SLC8A1, FECH,
MFAP4, MRPL42, PUF60, DOCK10, LIG4, IPO13, CENATAC, OCIAD2, ERLIN1, FMC1, RAD51C, TBCK, SLC17A9, KLHL13, HBD, LUZP6, NONO, NLN, PAAF1, BBOF1, PAMR1, SGTB, PRPF38B, PDCL3, ADNP,
THAP7-AS1, ATG14, APBB2, CNTLN, SUPT3H, THADA, CHCHD5, UTP11, FUT4, ARL5B, ATG4C, GSTO1, NRAS, DTWD1, KLHDC3, ZNF236, NUDC, VPS29, MRM3, MIR155HG, HS2ST1, ACBD5, TRMT11, FNBP1L, DCTN4,
CWF19L2, TRNT1, ABCC10, WDR5B, PRORSD1P, STK32B, ZNF608, LOC100287944, PGAP2, RAD17, PPP4R1L, NUDT4, CD2BP2, ASB16-AS1, PPP1R15B, USP48, AKT1S1, KLHL18, PRDM5, CEP126, CDC5L, TUBGCP3, HDAC8, GLOD4, NAT10,
CHAMP1, WDFY2, DRP2, CCDC169-SOHLH2, TTI1, SDF2, PPP2CA, HCG25, ZNF678, WDR6, ZKSCAN7, RCBTB2, LOC100507217, RBL1, MAP3K13, MTHFS, FXYD5, FSBP, RAB5A, PTEN, UTP3, RPS13, YTHDC2, ZDHHC6, SLIRP,
AFG3L1P, TARS1, SLC4A1AP, H2AC20, H2BC4, HEMK2, CRY1, GABPB1, PPHLN1, FBXO36, RPL24, GTSE1, RPS3A, AMZ2P1, S100PBP, TGIF2-RAB5IF, HSPA2, AGA, BCDIN3D, SPRED3, FAM20C, HEXA, ZNF687, LOC93622, EIF2AK3,
PRPF31, TACO1, CFL2, TTC32, C1D, YJU2, ZNF563, CHM, MCC, MARS1, RAD50, FNBP4, TBC1D32, CREBL2, C3orf62, CAPZB, SFT2D2, HNRNPUL2-BSCL2, PREPL, NAA50, OGFR, COA3, MRTO4, SNHG15, TMEM140,
LRRC23, ZMAT5, MRPS11, TMEM41B, GOLGA3, THG1L, RPS9, MIB2, LARS1, ALDH7A1, ERCC6L2-AS1, TTLL1, RPL27A, EPM2AIP1, RAB8B, MON1B, MIR3668, CATSPER2P1, ZFAS1, GBP3, SLC35H1, BTG4, PRPSAP2, CLHC1, BDNF-AS,
LDB3, MIR3652, GRIPAP1, ZNF629, AHI1-DT, RCAN3AS, TMEM11, METTL14, NUDT22, SRP68, SLC75A1, KIF18A, ADIPOR1, TSLIG2, R3HCC1L, NDUFB2, SRP14, TMEM59, RBM18, DYNC1I2, DDX19A, MST1P2, CYCS, HNRNPA0, OSR1,
MRPL2, CAPN7, TRIM61, NDUFS4, KLHL21, C11orf91, EIF5, TNFSF12-TNFSF13, DVL3, ZFPL1, CEP350, GTF3C3, DNAJA3, ZWILCH, SREK1, GIN1, SNORD46, COQ3, TADA3, GALM, FAM174A, XRCC1, PGM2, LOC100271832, DPH5,
SOD3, ID3, PPIH, LSM1, ZNF428, MMP1, TRIM54, MSL3B, LAMTOR2, PCBP4, ALKBH8, LYPLA2, ZNF584, PEX1, TRAF1, HSD52, MRI1, NPRL3, TRIP6, ZSWIM1, LOC145783, LTBP3, ZFP62, SCYL2, KAT2A,
TAF12, HES4, BYSL, TXNL1, ABCG2, ZNF568, SUGT1P3, YIPF4, YTHDC1, MIR632, GLG1, PERP, HSPE1-MOB4, TEFM, RABGGTB, MIR4754, NOL10, TRIM25, MAGOH, KAT5, RAP1B, PIH1D2, AXDND1, CD47, CARS1,
CHFR, HDLBP, RPL6, ARFIP2, GPALPP1, ICAM1, UBQLN1, PPID, TCIM, ZNF790, MRPL54, ZBED8L, DAB2, LOC100133315, RPL12, HMGN4, GAA, POLR3A, MTPAP, TMEM167A, INTS13, ZNF432, ATAD1, CEP41, ZBTB45,
ERCC6L2, TMEM50A, FAM120A, SLC26A2, HIGD2B, ASCC3, MIGA1, PRR16, ANTXR2, COX7C, PSMB1, TAF1D, ANO6, SPATA2, PKIB, EIF2S3, IGF1, HIKESHI, EFS, VAMP1, ABCE1, HBBP1, MCPH1, CCDC169, HACL2,
PCDHGA7, DPM3, APTX, LOC339803, RARG, C12orf57, RNF20, ZNF627, SLC25A12, DBF4B, RBCK1, PRPSAP1, BORCS7-ASMT, MRPL46, SOAT1, TMA16, LHFPL2, CNP, HEXIM1, SCYL3, VPS11, ZCCHC10, EIF3A, SCNM1, RPL30,
SAMM50, ARMCX4, RSBN1, MPLKIP, TMEM222, ZNF366, DLC1, PLD1, RPS26, POGK, SNX14, BZW2, ZNF800, PPIF, ZNF302, PLEKHN1, SPRYD4, OXA1L, ZNF408, PPIL1, PICALM, SERTAD2, ZC2HC1A, TRAPPC4, TTC39C,
KCTD10, ZNF189, MSL1, UAP1, ITFG2, H2AC13, TNFAIP8, DHX36, RLF, LINC02909, INTS6, ZNF524, ADSL, GNE, WASF1, NOP58, MAPKAPK5, CFDP1, DPP3, SPHK2, NUDT1, UBE2L6, NLRP14, DYNLRB2, VCPKMT,
SEC24A, CAPN1, RPUSD2, FSD1L, DMAC1, AGO3, UQCRC2, PAWR, THAP4, NOP10, CCDC15, PSMC3, KRCC1, GEN1, AKT3, TMEM209, HSF2BP, ACP1, TMEM204, RNPS1, STK38, NOP16, SCYL1, MTMR6, ING4,
ZNF503-AS1, TTC19, MBOAT2, BLTP3B, SNORD114-21, ZNF613, ERGIC3, SPATC1L, UBE2J1, VTI1A, TINF2, RBBP5, SHISA5, ZNF684, ZNHIT1, PTPN23, PSMB5, C22orf15, PEX13, UBAP2L, MED6, ELF4, SYNJ2, ALG2, PSRC1,
ZFAT, DNAJA1, NDUFB1, POM121C, NF2, IFT88, DUSP6, WDR4, CLASP2, SQSTM1, DCAF6, C11orf65, SUCLG1, ORC6, SLC39A6, APRT, PDSS2, MIR2116, DICER1-AS1, RIPOR1, HSPB2-C11orf52, AGK, TBC1D22A, SEPTIN2, DNAAF11,
RALGAPA1, CLIC4, GATC, SNRPE, FOXRED1, TOMM34, CCNT1, LOC154872, CSF3, TMEM116, NOP2, ANKRD18B, NR1H3, USP36, PTGR1, C1orf74, TMEM141, TATDN1, ELP5, BLTP2, FAM234A, DRG2, SLC22A5, CETN3, MKRN2,
PCK2, EXOC8, SEMA4B, DDX21, TRIM4, TRAPPC6B, COL4A2, AMOTL1, KPNA5, COMMD7, CTDSPL2, PTGER4, PARP9, ZFC3H1, FBXW4, AGPS, CDC42EP5, DNAJC11, TYW2, ZNF815P, CEP76, SWT1, CKAP2L, CDC42BPA, CCT3,
KHDC4, CFAP410, KCTD3, ERICH6, PTX3, CDK4, VSTM4, SNRNP200, TCEAL9, PJA2, LRRC34, OBSL1, C11ORF48, RELA, MON2, C5orf34, TAF13, FBXO10, KPNA2, DERL1, COMMD10, AHSA1, GET1, LRRC8A, MAGOHB,
CCAR1, SSR2, ZNF626, LOC100289650, LTBR, MRPS21, PIGW, POLR1A, FMO2, ICE1, NAPEPLD, CLIP3, DUSP11, EEF1AKMT3, TUBB6, PPARG, MRPL23, ACTG2, C16orf95, LONP2, TOMM20, PLEKHM1P1, HCG18, CTDSP1, PLOD3,
SPECC1L, GTF2F1, OCIAD1, HNRNPC, PPP2R5B, COXFA4, KIF5B, SERINC1, WWP2, COQ4, CCNI, RUFY3, USP1, PARL, CDK17, TOMM6, CYBC1, TMEM185B, FXR1, SH3GLB1, DDX31, THAP9, CHST14, ZDHHC4, ODAD4,
ACP2, MSRB3, SERPINB6, ARIH1, AGPAT4, STPG2, MDM2, PEX7, RNF149, FRA10AC1, IL7R, CDCP1, TMEM14B, SLC33A2, CMSS1, ZC3HAV1L, VIM, GATD3, CENPF, UEVLD, AMD1, FDXACB1, RPS6KB2, ZZZ3, NUMA1,
MT1E, SGCA, LOC643339, RHOJ, DDX60, P2RX6P, DNTTIP2, HIF1A, RBM48, KRT8, IBTK, UTP23, RWDD2B, NME1, FAM168A, MRPS14, KIAA0586, SCAF11, PPRC1, PCDHGA2, SIAH1, VMP1, ZNF562, CHTF8, GPR150,
UBE4B, DNAAF10, BLOC1S2, SLITRK6, ARMC8, SUPV3L1, ANGPTL3, SMC1B, ADAMTSL5, CD9, ANGEL2, BCCIP, ARMCX3, MTF2, CCDC51, ZDHHC17, TMBIM4, TEX22, PARP11, SEC61G, SLC35A2, MIR4469, LBX2, TMEM234, PPP2R1A,
SLC38A10, CAV3, NUCLEOLIN, SMCR8, FAM156A, C5orf52, ANKRD13C, KDM5A, ZBTB5, SLC39A12, DNAJC30, ERN1, FKBP3, TIMM22, LYSMD1, TCEANC2, ATG101, SAMTOR, INO80, TSC22D2, MARCHF6, TGS1, DGKD, FAM222B, ADAMTS12,
MDFIC, PJVK, ZNF598, ATRX, EI24, TOX4, PSG6, CAB39, PRKCA, SUMO1, MAP3K10, ST6GALNAC6, EXOC5, TAB1, HELLS, VEZT, THRAP3, KCTD18, GMCL1, MTHFD2L, ZFP82, SYPL1, ZNF300, SEC24D, RPL22L1,
UHRF2, PICK1, TLE1, BTN3A1, STAT5B, PPP3CC, RNF4, SMARCC2, PPP4R3A, TARS2, TMEM8B, RANBP1, EIF6, NUP188, POLE3, PSG2, GAR1, SLFN11, RPS6KC1, LINC00467, ZNF805, TRIM11, ORC3, BTF3L4, NCAPH2,
COQ5, MGC72080, SPTSSA, C9orf163, CHPF2, HNRNPH1, DDHD2, VAPA, DNAJC13, IFIH1, TIGD6, ANKRD31, MRPL15, ZNF565, SAMD14, TTC28-AS1, RIOK3, DCK, SLC14A1, TELO2, HBS1L, HNRNPA3, COPG1, ITGAV, PROSER1,
PBRM1, RAB10, PLPP5, ARRDC3, IMP3, SAMD9L, ATF7IP, LCLAT1, MALSU1, PSMA6, BFSP1, LSM14A, MICALL2, PARP10, ATP6V0A1, TYW3, EMC1, COPS2, NUBP1, UQCR10, DDX52, LAMTOR5, MPHOSPH10, SNORD56B, PMF1,
ANP32B, GNL3L, GSTM4, LTAP1, TOP3A, NFRKB, HYCC2, NFE2L2, FYRD1, DNAJB2, TRIM52, KHDRBS1, NPHP3, RCAN3, LDAH, SEC11A, CRYZ, CISD3, SUDS3, S100A13, E2F4, GEMIN7, SLC25A17, RPL3, RIC8B,
PPP1R3D, DPM1, LOC100289511, SSRP1, EDC3, SEPHS2, XPO6, CLPX, GCFC2, MRPL49, C8orf48, DOHH, LETMD1, MINDY3, ACTR10, RPS6, RAB6A, SLC30A7, SERINC4, UVSSA, SMG7, ZBTB37, EXOC7, GMEB2, NGRN,
COX7A2, MIR933, CLNS1A, ATP5MG, CDCA5, NAXE, PSMD5, TAF1A, PSME3, ARB2A, SNX13, SWAP70, AVEN, PCNX2, TMEM43, NUP98, ARHGAP1, RBMX2, VPS4B, ENG, EPC2, ALDH2, OGT, SNRPG, DMTF1,
PHAX, NUTF2, NBEAL1, RPL21P28, XPOT, SEC22C, SETDB1, STAMBP, SLC25A26, ROCK1, SDHD, MED7, CLIP2, PRCD, CIP2A, GBA1, ANAPC10, SMC6, TRPC1, ZFP90, FBXO42, CHRAC1, SF3B4, CENPL, ZNF70,
TRAP1, CNOT1, SUCLG2, LOH12CR2, NLRC5, NMT1, DUSP1, C1orf53, HMCN1, MAPK6, SPATA24, LOC284865, NPM1, RIOK2, UBLCP1, TRIM23, ADAM10, ZNF234, GLMN, JAK2, NECTIN3, ZSWIM7, LZTR1, MIR3184, ZBED8,
ARSJ, TMEM114, LRRC1, NVL, B3GNT9, FAXDC2, DNAJC15, PSD3, TRUB2, ASAH1, SEPTIN7P9, ANKRD50, SYS1-DBNDD2, PIGK, NMD3, HNRNPUL2, ZFYVE27, SEC24C, FOXO4, CASP12, BTBD7, CEBPZ, RAD21L1, GTF3C4, ATP1A1-AS1,
DYNLT3, CCRL2, IKZF4, MIR218-1, RIGI, POLR3D, LTN1, MNT, H2AZ1, NUPR1, USF1, TMEM131, ATP5MF-PTCD1, EBPL, GPAM, TCEAL3, ATG13, WBP1L, FGFR1OP2, APEX1, PKIG, PTPRH, SLC16A13, LOC100130451, EEF1AKMT2,
ENTPD7, GRPEL2, ZNF561, PPCS, UTS2B, CSDE1, MTFR1L, MARK4, PSMB6, PSMC5, NDEL1, KLHL36, ARL4C, NUP42, ASF1A, NPTN, GALNT15, CCDC9B, UQCC1, CREB3L4, CENPN, PGBD4, RMP64, PRPF3, ILF3,
MVB12A, UTP4, VPS39, MED17, RSRP1, PTGS2, CNBP, AGGF1, TXNL4A, PTRH2, CPSF7, NCBP1, UBXN8, ATP5MF, WWC2, TMEM64, PHTF1, PCNP, MAK16, PFDN4, MIR4257, SMPDL3A, CLIP1, XTBD1, ACBD3,
MIR636, UBB, KDM3A, ACACA, AK3, ZC3H11A, KLHDC1, LATS1, TBP, UFSP2, SLC2A2, STARD3, NECAP1, LRP10, VPS37B, FTSJ3, DDX59, HYPK, TAMM41, ZNF776, UROS, COPS7B, ARID4A, SLX4, ARHGAP11A,
LIAS, UTP25, B4GALT5, PFKM, TMPO, SIRAL2, LIMS1, ARHGEF28, UMPS, TMEM237, COA6, ME1, ACTG1, NDUFAF6, DDOST, ACY1, SIRPA, POLR3C, ZCCHC9, HDAC2, MAPKAP1, SPTAN1, ZUP1, GHDC, PRKAA1,
INPP5B, ATP5PF, RASA2, TMEM260, MSH6, LSG1, SERP1, ZBTB41, MCRS1, TCF3, GALNT4, ST7L, TFAM, PPM1D, HSP90B1, ZNF358, ARHGAP42, APMAP, YTHDF2, CAVIN2, GBP1, PMVK, ZNF317, SUPT7L, KDELR3,
GOLGA2, APOM, DUS2, TMEM129, RBBP4, ZCCHC7, SMIM10, TMEM164, FOXP1, ERMAP, LMBRD1, CCT6B, GANC, SLC39A11, GMEB1, ARF4, ROCK2, LOC100128164, MIF, RPL39L, ASAH2B, UBE2Q2, PPP1CC, EIF3E, MRPL20,
NUP54, DHX30, RRN3, ATP6V1E1, ZKSCAN5, EFCAB7, TREX1, MRPL1, SCARB1, BORCS5, PSMD7, NTPCR, CCDC83, TP53INP1, RANGRF, QARS, HPD, VPS13B, CLTA, IL31RA, RPL37, BCAM, RPL14, ATP13A1, METTL16,
HSPB7, PTDSS1, XRCC4, FBXO22, ANKZF1, ARAP1, QNG1, SUPT6H, GHITM, MBLAC1, PISD, ZDHHC12, KRTAP1-5, N4BP2L2, VPS54, JPH2, NDUFC2, ARPC3, OTUD4, AMN1, IL32, GPATCH4, ATP5MC2, TM9SF1, FOXK1,
SDHAF2, PAM16, DNAJB6, IFT74, PTPA, NICN1, ZMYM3, OSBPL8, NDUFB5, METTL18, SMAD9, CIRSR, MIR4715, TWNK, RSPRY1, RPRD1B, RAPGEF2, NCOA7, STXBP3, TMEM219, RNASEH2C, SREK1IP1, TMED1, PLSCR3, EIF3J,
LOC145474, LOC100288842, PHKA2, ANKRD13C-DT, GATAD2B, DUT, PPP1CA, FSTL3, RACGAP1, RBM10, TM2D1, DHRSX, C19orf25, DIS3L2, PRDX4, MIR564, LOC100130992, RBM12B, MRPS27, DYRK1A, C21orf91, BUD31, GNB4, PCF11, CFAP68,
GNAQ, SUGT1P1, TIMM17A, ORAI2, TIPIN, SRRT, TRIP11, GRK6, DIPK1A, GLIPR1, ISL2, PLEKHJ1, DNAJA2, CDC20, SP2, CDC7, PNRC2, FBXO38, OFD1, MAPK10, CEP192, CCNB2, ZNF121, ZNF579, RPL7L1,
RNF144B, TOPBP1, STT3A, RSL24D1, NME6, SELENON, ECHDC1, AZIN1, ST3GAL4, A2M, METTL2B, SNAR-E, TM9SF4, VPS28, ALOX5AP, RPS28, RABL3, CERS2, TADA2A, CSNK1G2, KCNK6, SNORD49A, UNG, PIKFYVE, ZNF33B,
ASB3, SAP18, LMBR1L, ZMYM4, ISY1, ABHD12, ARL8A, SAMD12, ACSL4, PRMT7, RFT1, CHCHD4, CLCC1, DBR1, PORCN, BEST1, E2F7, RPL7A, TRMT5, PYROXD2, LMNA, INKA2, CCDC74A, SLC22A17, PSMC3IP,
CCT6A2P, NRF1, LRRC49, KBTBD4, FGF2, CPA6, IFIT1, MIPOL1, SELENOK, NFKBIZ, C9orf43, SLC9B1, LAMP1, LACC1, PKIA, TMEM62, CAV2, COLGALT1, CWF19L1, DDX39A, ATP5MC3, TPGS1, MIR4740, EPS15, IDNK,
KLLN, ZSWIM3, SMG1, SAP30BP, FAM86FP, IKBKG, PODN, YIPF3, PARP16, RAB2B, MUTYH, NDUFB11, EXOC1, DESI1, SLC71A1, NMI, COG7, OXTR, TRIM5, PTGR2, P3H4, NIF3L1, ZNF83, TACC1, WDR82,
TXN2, MAP2K2, SP140L, RAB1A, C19orf48P, NRDC, GINS1, MPI, NUP214, PRSS23, TTC41P, SYNGR1, CSNK2A1, WDR53, TOR1AIP1, PRR13, SENP7, SECISBP2L, METTL25, TRIP13, HIGD2A, PPP4R3B, LOC728730, UNC79, DDX41,
EXOSC4, MAGED1, CLK2, SELENOW, SLX9, ATP6V0CP3, PDAP1, KPTN, MED22, TMCO1, HADHA, TWIST1, COMMD6, FLNC, BRAF, SNHG8, ZNF846, DTX3, ITGB3BP, SAMD9, MSL3, MRPS35, POC1B, RLIM, NFE2L3,
SNHG11, RPL18, IREB2, FBXO7, PEX39, EEF1G, MARCKS, RBM33, PTPRQ, MUL1, MIR718, C5orf46, GSPT2, FKBP8, ANAPC16, ALKBH1, RPAP2, TLCD1, SUGT1, STK11IP, VDAC1, KANSL3, MAGEF1, JUNB, DOCK6,
ZNF23, CFH, PIANP, VASP, ZNF343, EIF2D, LINC01621, USP38, IL17RE, DNAJB9, SS18, ZPR1, HPS1, NDUFS1, PRPF38A, UFL1, TAF1C, NISCH, ARPP19, PHETA2, ATP6V0D1, DLD, SIKE1, KYAT1, HHLA2,
COG3, SRSF11, MOGS, MDM4, ZNF619, ADAM17, RPS25, SLC1A1, UQCRB, CHMP3, RAB20, SUCO, GLIPR1L2, PRTFDC1, PLS1, SLMO2-ATP5E, ATF4, MTDH, ZC3H6, ATP6V1D, FBXW11, VPS33B, CAPZA1, ATXN3, FBXO5,
NUP205, CLK1, FBXL3, TMCO4, MESD, ZNF76, ISCA1, CBLL1, SLC35B1, OSBPL7, BOD1L1, ADGRL4, NSUN3, AREL1, PTCD3, MED31, COA4, GNB1, MIR3936HG, RHBDF2, MIR484, ACAD9, TMEM42, DKC1, MIR4738,
PWP1, RPE, MSANTD2
